Disease: Ehlers-Danlos syndrome periodontal type 1
Species: Danio rerio
Database: Alliance of Genome Resources disease annotations
Description: An Ehlers-Danlos syndrome that is characterized by an Ehlers-Danlos syndrome phenotype combined with severe periodontal inflammation and that has material basis in heterozygous mutation in the C1R gene on chromosome 12p13.
Identifier: DOID:0080986
Synonyms: C1R-RELATED CONDITION; EDS8; EDSPD1; EDS VIII; Ehlers-Danlos Syndrome, Periodontitis Type; Ehlers-Danlos Syndrome, Periodontosis Type
Parent terms: is a autosomal dominant disease; is a Ehlers-Danlos syndrome; is a periodontitis
Evidence codes: IEA electronic annotation

Associated genes (1):
- c1r (complement C1r): implicated via orthology, IEA based on C1R (Hsa)
